Gene set: TG(20:1(11Z)/20:3n6/20:3n6)
Species: Homo sapiens
Database: Harmonizome dataset HMDB Metabolites of Enzymes
Link: http://www.hmdb.ca/metabolites/HMDB50649
Set type: metabolite
Association: protein-metabolite associations by manual literature curation
Measurement: association by literature curation

Genes (34):
- APOA1 (apolipoprotein A1)
- APOA4 (apolipoprotein A4)
- APOA5 (apolipoprotein A5)
- APOB (apolipoprotein B)
- APOC3 (apolipoprotein C3)
- APOE (apolipoprotein E)
- CD36 (CD36 molecule (CD36 blood group))
- CEL (carboxyl ester lipase)
- CES1 (carboxylesterase 1)
- CETP (cholesteryl ester transfer protein)
- CPT1A (carnitine palmitoyltransferase 1A)
- CPT1B (carnitine palmitoyltransferase 1B)
- CPT2 (carnitine palmitoyltransferase 2)
- DGAT1 (diacylglycerol O-acyltransferase 1)
- DGAT2 (diacylglycerol O-acyltransferase 2)
- LIPA (lipase A, lysosomal acid type)
- LIPC (lipase C, hepatic type)
- LIPE (lipase E, hormone sensitive type)
- LIPF (lipase F, gastric type)
- LIPG (lipase G, endothelial type)
- LPL (lipoprotein lipase)
- MGLL (monoglyceride lipase)
- MOGAT1 (monoacylglycerol O-acyltransferase 1)
- MOGAT2 (monoacylglycerol O-acyltransferase 2)
- MOGAT3 (monoacylglycerol O-acyltransferase 3)
- MTTP (microsomal triglyceride transfer protein)
- P4HB (prolyl 4-hydroxylase subunit beta)
- PLB1 (phospholipase B1)
- PNLIP (pancreatic lipase)
- PNLIPRP1 (pancreatic lipase related protein 1)
- PNLIPRP2 (pancreatic lipase related protein 2 (gene/pseudogene))
- PNPLA3 (patatin like domain 3, 1-acylglycerol-3-phosphate O-acyltransferase)
- PNPLA4 (patatin like domain 4, phospholipase and triacylglycerol lipase)
- SLC27A1 (solute carrier family 27 member 1)
